Gene set: sterile WBPhenotype:0000688 (part 1 of 2)
Species: Caenorhabditis elegans
Database: WormEnrichr library Phenotypes WormBase 2018
Set type: genes associated with a phenotype

Genes (2839):
npp-10, cdc-37, R05G6.18, pap-1, dcn-1, cdt-1, rps-8, lgmn-1, nuo-6, R107.10, 21ur-7788, his-69, znf-593, nhr-25, src-2, K04C2.8, CE7X_3.2, T07A9.14, 21ur-13894, unc-27, mboa-1, unc-26, F13B12.1, dpl-1, flr-1,
T25G3.3, sqv-2, Y69E1A.3, malt-1, vha-16, oct-1, dld-1, let-7, R07H5.14, Y54E5A.2, nmt-1, rpt-6, hmg-12, C46G7.1, ZC328.7, inx-13, plp-1, C50F4.12, copa-1, nhr-30, F42H10.11, C36H8.1, rpsa-1, atg-2, let-544,
rpc-2, rbm-39, fos-1, pid-3, mcm-6, leo-1, cox-11, rml-4, lev-11, trd-1, R166.9, slmp-1, exp-2, cnt-2, spin-2, R53.4, orc-5, sdhb-1, rpoa-2, C47G2.3, nduv-2, pbs-5, pals-26, nifk-1, ran-4,
T22F3.t1, unc-6, B0564.2, 21ur-5661, cacn-1, mep-1, dars-2, mog-7, gmn-1, ceh-86, nduf-7, tbce-1, glb-14, pho-1, scc-1, ncbp-1, K01D12.15, ccep-290, dnj-22, eat-6, eif-3.D, egl-13, 21ur-12271, zip-8, sas-4,
K12C11.1, ula-1, tbc-2, frh-1, ran-1, 21ur-4971, kbp-2, mrpl-45, ssl-1, K07E3.2, eftu-2, F47G4.4, icd-2, smc-3, nstp-10, C14A4.13, tlf-1, ten-1, C40C9.16, let-660, let-298, emb-30, nemp-1, vha-13, srx-12,
ceh-37, exos-4.1, smc-4, dpy-23, Y61A9LA.10, 21ur-626, Y65B4A.8, sec-15, let-507, rpb-11, asns-1, ZK218.23, unc-120, vps-39, nhr-67, his-47, cox-19, C09D4.4, fer-6, atp-1, gsp-2, ekl-7, JC8.7, glp-1, F59G1.4,
C10F3.10, ZC376.8, mup-4, unc-104, tag-343, C10F3.11, obr-4, T01C3.2, pst-1, let-987, lmn-1, xpo-1, scl-26, kgb-1, mdt-15, spd-1, pad-1, Y5F2A.4, ulp-4, spo-11, hda-2, gldi-7, cog-1, cas-1, F20H11.4,
gtf-2H3, Y77E11A.7, gss-1, C33G3.4, spot-1, cyn-4, mrpl-11, vab-15, hmg-20, snr-3, R04F11.2, 21ur-8754, ceh-21, pole-2, grl-10, M01G5.7, mib-1, ruvb-1, gls-1, syx-4, fah-1, his-4, fan-1, pro-2, cap-2,
gon-3, elb-1, inx-12, rpl-30, zim-3, rps-16, 21ur-9277, gpb-1, evl-3, unc-108, nap-1, K07E1.1, ctps-1, W02D9.2, K07G5.5, rpa-1, unc-76, his-5, ima-2, hasp-1, sar-1, F40F8.11, nhr-23, pas-3, his-7,
riok-2, plc-4, R107.2, T07G12.8, piga-1, unc-87, F10C1.1, bus-8A, syf-1, swsn-1, mel-46, cdk-4, unc-73, pros-1, sma-4, cosa-1, Y71H2AM.20, rab-6.1, rpn-7, isw-1, Y68A4A.5, K07C11.12, lin-3, mrpl-37, cdd-2,
rpl-9, bub-1, Y37H9A.1, ccr-4, gldi-1, prx-3, sams-3, wbp-4, nurf-1, spd-2, F22B3.8, trcs-2, lin-29, C52E12.t3, his-32, ddx-46, pde-3, sumv-2, sbp-1, map-2, evl-4, csc-1, rpn-6.1, nsy-7, lin-25,
rab-5, pps-1, ceh-38, popl-1, pbs-3, aptf-1, pab-2, icln-1, let-371, egl-45, csr-1, let-71, T19B10.2, Y53F4B.5, mtg-1, Y48A6C.2, C11D2.4, JC8.4, guk-1, gsp-1, arx-5, C26E6.12, K01G5.10, rha-1, ceh-31,
Y38F2AR.16, kpc-1, cdap-2, let-638, gbf-1, rps-20, 21ur-1192, rpl-13, figl-1, prp-9, ccct-1, ehbp-1, rpn-2, csn-1, Y22D7AR.6, phb-2, pyp-1, F44E2.7, tres-1, spcs-2, dlg-1, hlh-12, cct-6, hrpa-1, let-611,
gtap-1, let-163, tmem-138, dss-1, tufm-1, F22B3.5, ifg-1, 21ur-4752, garr-1, C27H5.2, mdt-19, sqv-4, nra-2, etr-1, nob-1, mltn-4, nspb-1, snpc-1.1, daf-2, alg-2, F25H2.16, his-20, let-318, mcm-7, bcs-1,
Y48B6A.13, srj-33, doxa-1, blmp-1, mvk-1, mig-39, let-288, cubn-1, Y39C12A.2, tsr-1, K07C11.7, efsc-1, isy-1, wago-2, adsl-1, fat-6, dhc-1, stu-13, ketn-1, tmed-4, cor-1, 21ur-7910, his-68, T26F2.1, let-434,
let-9, lido-16, Y110A7A.7, egl-27, stu-8, vab-2, C52E12.8, evl-14, vha-14, farl-11, lsm-5, lin-37, F42A8.1, rbmx-2, spt-5, rpl-8, acl-9, let-390, emb-27, C05G5.7, dyf-13, swsn-7, K02A2.9, cdk-1, C17C3.24,
sfa-1, vha-2, nsf-1, sec-31, hpl-2, clh-2, K07C11.8, rrsr-1, prp-4, uri-1, arx-4, nhr-80, stu-14, ser-3, evl-6, tbg-1, ani-1, R151.8, sluh-7, 21ur-12678, dsbn-1, vps-33.2, mrps-28, gpr-2, ccb-1,
ikke-1, gex-3, hsp-2, stu-10, ekl-6, sptf-1, cks-1, suds-3, zfp-2, hrg-7, pitr-1, let-590, F23H11.5, mrps-18B, ent-2, grdn-1, F42H10.12, tax-4, csnk-1, cls-1, cup-15, nuaf-1, sec-5, rps-19, phy-4,
Y57A10A.31, ZK686.2, 21ur-1655, C40C9.15, let-113, ndua-13, fem-3, sas-5, wapl-1, arch-1, aph-2, degt-1, rnp-7, F26E4.16, Y87G2A.1, gen-1, dut-1, R11G1.2, eya-1, ero-1, C35A5.12, let-56, snr-2, F31C3.15, F59G1.10,
him-18, hrpu-1, mel-28, F37A4.5, acaa-2, cyn-15, inx-9, unc-64, let-574, C14C11.2, let-981, prp-31, cdc-48.3, F38E1.3, M116.5, nspd-7, his-13, lsm-6, ego-1, puf-12, nath-10, E02H1.5, mev-1, ave-1, snr-5,
fkb-6, evl-9, emo-3, lim-7, rrn-4.2, let-504, rpc-1, inx-8, mrpl-47, dgn-1, cir-1, rsr-1, ani-2, let-287, gcc-2, phkg-1, ltah-1.1, gld-3, apr-1, his-39, mppb-1, unc-32, drag-1, npr-5, emo-6,
rpl-4, hal-2, cogc-6, JC8.15, H41C03.3, R05D11.9, clk-1, chd-7, rps-15, nspb-2, cdc-25.2, mrpl-19, ceh-22, droe-4, pri-2, rpl-32, stu-11, ify-1, ncbp-2, sec-61.A, math-33, ekl-4, 21ur-6807, prp-21, thoc-5,
rnp-4, spd-5, zmp-2, let-630, tsp-21, bpl-1, pat-4, abu-14, nekl-2, sly-1, lit-1, eif-2alpha, ned-8, nubp-1, ndub-6, let-428, let-352, emo-4, tat-5, cct-5, ZC317.7, mys-1, uaf-2, C37C3.2, mop-25.2,
mlc-7, mup-2, atg-7, 21ur-11083, pwp-1, M106.3, szy-4, mnp-1, skp-1, let-431, his-57, ztf-23, B0207.7, let-391, C42C1.3, W09C3.1, F13E6.2, fbf-1, ric-7, stu-15, cmtr-1, klp-7, dhhc-6, seip-1, cpf-1,
ets-4, ape-1, dnc-1, lotr-1, ZK970.t1, prg-1, kin-10, col-74, R11G1.1, rpl-18A, srpa-68, C10F3.17, spg-7, rfc-1, sec-16A.1, par-2, cox-6A, vha-4, F22B3.7, nhr-189, 21ur-15061, cec-3, Y10G11A.1, hlh-6, ess-2,
21ur-5251, hsp-6, rmd-1, mcp-1, plrg-1, exos-2, ZK632.2, M01G5.1, clec-171, aipl-1, ttll-12, srh-155, hmp-1, vps-33.1, tyr-1, vps-72, nobh-1, uba-1, rpl-7A, epg-3, F35H10.6, fbxl-2, D1069.3, bus-12, cgh-1,
ksr-1, 21ur-9905, jmjd-4, snr-4, ire-1, bud-31, Y41C4A.9, his-8, C36A4.4, dnj-21, let-789, algn-6, C48B6.2, agef-1, pxn-2, cpar-1, cdl-1, bris-1, rbpl-1, C27H5.12, enol-1, let-320, let-375, gcp-2.1, efn-3,
atx-2, vps-4, M01G5.8, lin-40, cdc-42, mum-1, sre-18, rps-5, tpst-1, F56C9.12, Y57A10A.27, dpy-30, eef-1G, ect-2, let-653, AC3.14, tat-4, let-547, tsp-18, cul-4, C24F3.2, rfk-1, xrn-1, rpt-5, R10E4.6,
gna-2, ZK546.2, rme-8, lam-1, fasn-1, nspb-5, trpp-11, F33D4.6, pbo-1, egl-30, let-545, C10F3.12, R07H5.11, phf-15, mat-3, arx-3, Y67D2.10, col-36, B0393.10, str-199, ada-2, pha-1, fncm-1, ruvb-2, imb-2,
pat-12, coa-1, R02F2.7, gfat-2, C05C8.7, mett-10, F59B2.14, Y53C12B.1, mrps-30, C33D12.17, ceh-43, gplb-1, spon-1, unc-44, pole-3, tph-1, F42H10.3, R148.3, wdr-62, tsn-1, rsp-8, let-754, svh-1, snt-1, fbn-1,
rnp-5, tni-3, M01G5.10, wnk-1, tram-1, gpc-2, snpc-4, lpd-7, clec-178, 21ur-2135, lin-5, rnp-6, wrb-1, tomm-40, let-610, lam-2, B0464.9, rae-1, rbx-2, pigv-1, srp-5, lin-4, fars-1, R11G1.7, apg-1,
par-4, F33E11.2, let-768, skr-1, rsp-6, Y75B8A.7, lipl-8, D1007.4, F42H10.16, rab-10, syp-3, act-1, gop-3, ndub-8, let-480, ints-3, B0545.4, use-1, tars-1, sup-17, 21ur-4020, erfa-3, cpsf-1, mbd-2, K07E3.1,
yju-2, ttr-51, F42G8.8, rpt-3, let-305, chin-1, lin-42, T28F2.t1, ddx-10, Y43C5A.2, B0207.6, larp-1, pmt-1, let-520, egl-43, pbs-7, T26F2.2, gdh-1, C16C8.4, C52E12.t2, lin-17, mcd-1, znf-706, F01F1.11, nos-2,
T08G5.7, tut-2, par-1, daf-11, plk-1, K07H8.9, ZK1248.4, ama-1, inx-16, prp-40, hsp-1, tufm-2, chs-2, glrx-5, F23H11.2, lgg-3, ncx-2, tfbm-1, Y49F6B.2, snr-6, F33D11.10, rps-9, lsl-1, nhr-134, arle-14,
plc-3, Y82E9BR.29, rpl-5, fkh-6, srh-142, cgt-3, unc-90, par-6, let-153, daf-9, jmjc-1, R06F6.8, 21ur-5149, 21ur-7269, hrg-13, lin-13, D2096.11, eri-1, eif-3.B, srd-34, let-158, swsn-2.2, let-758, prel-1, kal-1,
sqst-5, wdr-60, 21ur-15423, ncx-1, deb-1, F59B2.17, age-1, col-151, dad-1, sams-5, saeg-2, C36E6.2, rpl-12, madf-3, DH11.5, eco-1, sec-6, dxbp-1, cdk-12, sig-7, mlc-2, erm-1, ran-2, R11G1.9, F57B10.8,
bcas-2, lrpr-1, 21ur-15245, F55C12.4, cox-6B, cyd-1, hlh-8, F21D5.7, ykt-6, ZK1127.4, let-395, C53H9.2, hsp-3, Y37E11AL.1, rsp-3, kbp-1, lin-43, ZC328.8, kin-18, jun-1, rps-3A, pptr-1, ndub-10, gale-1, his-3,
Y42H9AR.4, let-420, aos-1, H06I04.5, F40F8.5, znf-622, cyc-2.2, ceh-87, tif-1A, F55C12.9, ucr-2.1, evl-7, rpoa-12, swsn-4, 21ur-1387, T05H10.1, C15F1.8, col-35, aps-3, nduf-11, K05C4.2, rib-1, Y45F10D.7, fkh-7, F25D1.7,
usp-39, gld-4, F27E5.3, F22H10.3, sem-4, C46A5.1, F19B6.1, erh-2, unc-85, let-331, ttr-45, let-978, gut-2, lgc-36, D2007.2, abi-1, let-281, let-367, let-655, apc-2, pfs-2, hmg-3, ran-3, fust-1, rsr-2,
spt-16, aps-2, C03A3.3, sacy-1, gad-3, F10E9.7, lev-10, tag-322, ntl-2.1, F25D1.5, Y50D4A.4, trpp-8, evl-13, F55C12.16, F42H10.14, lim-6, dpy-22, F52B11.2, trhr-1, nit-1, cpg-4, fem-2, tmem-131, clpf-1, ddx-17,
stu-2, ral-1, evl-20, nhr-97, coq-1, snf-6, let-359, fbf-2, K07C11.14, pac-1, mig-14, Y43F8B.3, dyn-1, sart-3, clk-2, glit-1, tba-1, ldb-1, wsp-1, C50F4.6, sqv-1, noah-2, evl-8, pbs-2, metl-17,
let-279, soap-1, nssp-84, nono-1, rps-21, unc-78, denn-4, R11G1.10, apx-1, rege-1, timm-23, F54C9.9, smgl-1, 21ur-7689, rbm-34, his-2, bcf-1, C53D5.5, let-19, M176.15, pifk-1A, tbx-2, set-33, rsp-7, gtf-2H4,
apa-2, yars-1, ccep-97, R11G1.8, T22C1.8, cyp-42A1, air-2, csn-6, F22H10.2, ceh-28, F37A4.6, algn-11, ctr-9, gdi-1, unc-60, ZC328.6, nst-1, Y82E9BR.18, F55C12.19, asb-1, orc-3, rab-11.1, fzo-1, sorf-2, R144.11,
mps-2, npp-6, ddx-27, let-433, rfl-1, mes-2, let-427, arp-11, ceh-36, rheb-1, cul-5, rpl-7, suco-1, C04D8.4, mdt-31, hlh-14, snap-29, kbp-3, mter-4, osm-6, mesp-1, elc-1, mrpl-17, C13G5.2, daf-4,
skr-10, dnj-18, C34H3.9, sun-1, imp-2, pbs-6, scyl-1, acr-9, tra-3, gtl-1, lin-27, mir-259, cec-5, dylt-2, fog-3, gld-1, act-5, utp-11, snx-1, utx-1, paxt-1, let-430, his-35, rpl-37.2, cdc-25.1,
F22G12.3, hmg-4, stim-1, sle-1, B0336.7, ccm-3, skn-1, eri-3, eif-2gamma, rrn-3.1, F59E12.3, sdz-24, ttr-57, stam-1, tpxl-1, pigm-1, lin-9, C09G4.4, Y38F2AR.17, F48G7.5, F59B2.11, pnpt-1, nsy-1, lgg-1, T28D6.6,
C02F5.12, cki-1, rpl-19, cuti-1, plk-2, T22F3.t4, mpk-1, K06B9.2, F59B2.8, mdt-18, mlt-9, srbc-64, paqr-2, iscu-1, emb-8, efr-3, lsy-2, ZC434.4, ostb-1, nhr-63, nasp-1, copb-1, gsox-1, Y54E10BL.1, usp-50,
smn-1, plc-1, ech-8, lpd-9, sap-49, F15A2.12, R07H5.12, F42H10.2, col-84, mbk-2, rad-54.L, hda-11, F56D1.1, C06E4.6, gspd-1, tbc-7, sca-1, cdk-8, lsm-7, C18H2.4, tmem-24, ZK1248.11, H06A10.3, skr-17, his-61,
rnf-113, asg-1, mltn-5, F25D1.8, egl-8, usp-5, hlh-16, Y17G7B.18, cng-2, smk-1, efl-1, H41C03.2, M28.13, eat-2, hinf-1, pigk-1, rha-2, mel-26, adr-2, attf-3, C18E9.7, snap-1, T23D8.3, stl-1, eif-1.A,
eat-18, evl-21, ham-3, R166.8, rpl-18, vps-54, mus-101, tcer-1, miga-1, sec-23, syf-2, mlt-4, dnj-10, clec-98, rps-18, sax-1, rpl-22, rpl-36A, chaf-2, vhp-1, C31H5.6, sma-3, F25D1.10, rpb-8, ced-10,
vha-17, Y54H5A.2, K11H12.3, cbd-1, lin-15B, inx-3, enu-3.1, npp-8, sec-62, mrpl-10, rpt-1, sec-24.2, gpa-16, tfg-1, ctnb-1, let-513, drh-3, hmr-1, rpl-15, rga-2, C35C5.10, rrn-2.1, patr-1, evl-24, nas-6,
K12H4.10, mtrr-1, lin-38, emb-5, srsx-39, 21ur-12960, 21ur-12422, F48E8.3, C25A1.16, ipgm-1, unc-70, shv-1, pcf-11, cdk-9, atp-2, hmp-2, lin-28, F34D10.3, K09C6.8, atln-1, tbx-35, kel-10, rplp-0, him-14, efn-4,
uba-2, dgk-5, rsl-24D1, dre-1, lec-5, rps-28, dnj-29, qua-1, his-66, btb-20, rbx-1, rps-3, orc-1, egl-44, C27C12.9, Y38E10A.24, rpc-25, let-771, pole-1, ceh-10, let-67, cup-2, skr-2, tyms-1, cbp-2,
Y42H9B.3, F47B10.10, let-733, 21ur-12110, ngp-1, T10E9.14, srz-47, gfm-1, acs-1, cox-6C, epi-1, evl-1, fbxb-41, rbm-42, sftb-1, F42A8.4, F59B2.12, pde-5, let-394, daam-1, snb-2, let-759, 21ur-3552, pqn-80, emo-5,
vha-8, appg-1, rpa-2, Y105C5A.24, vha-12, K06A4.t1, rnt-1, eel-1, mrps-22, F59B2.16, pri-1, T07D10.8, ntl-3, gsk-3, R13A5.11, swd-2.2, erfa-1, K02F3.12, lin-41, rmh-2, rps-17, F26E4.4, npax-3, dgtr-1, let-526,
npp-20, 21ur-5252, C45B2.10, usp-48, hop-1, let-442, mir-4932, 21ur-12482, pha-3, wago-5, ZK1127.5, rpb-3, F57B9.8, F15A2.8, copz-1, apc-11, cof-2, R13.9, smr-1, 21ur-3201, 21ur-15611, nuo-1, csn-4, T23G5.7, B0250.3,
nspb-4, bicd-1, Y82E9BR.1, F25D1.3, F01G4.6, dcap-1, ndub-3, dnj-12, dnj-4, dnj-13, rict-1, sec-61.G, let-286, C06A5.3, let-607, rol-3, xpo-2, sco-1, gon-4, nol-16, snr-1, let-767, tdc-1, klp-16, F25H2.14
